Gene list: nuclear chromosome
Species: Homo sapiens
Database: Harmonizome dataset GO Cellular Component Annotations 2023
Description: A chromosome found in the nucleus of a eukaryotic cell. (Gene Ontology, GO_0000228)
Link: http://amigo.geneontology.org/amigo/term/GO:0000228
Set type: cellular component
Association: gene-cellular component associations from curated gene annotations
Measurement: association by literature curation

Genes (96):
- INO80B (INO80 complex subunit B)
- IHO1 (interactor of HORMAD1 1)
- MCM7 (minichromosome maintenance complex component 7)
- UCHL5 (ubiquitin C-terminal hydrolase L5)
- TERF2IP (TERF2 interacting protein)
- SRCAP (Snf2 related CREBBP activator protein)
- PSMC3IP (PSMC3 interacting protein)
- GINS4 (GINS complex subunit 4)
- BIRC5 (baculoviral IAP repeat containing 5)
- ACTR6 (actin related protein 6)
- RRS1 (regulator of ribosome synthesis 1)
- TFPT (TCF3 fusion partner)
- RUVBL1 (RuvB like AAA ATPase 1)
- INO80D (INO80 complex subunit D)
- BLM (BLM RecQ like helicase)
- EXOSC9 (exosome component 9)
- MACROH2A1 (macroH2A.1 histone)
- SETX (senataxin)
- RAD50 (RAD50 double strand break repair protein)
- EP400 (E1A binding protein p400)
- BRMS1 (BRMS1 transcriptional repressor and anoikis regulator)
- NIFK (nucleolar protein interacting with the FHA domain of MKI67)
- GINS2 (GINS complex subunit 2)
- GINS1 (GINS complex subunit 1)
- DMC1 (DNA meiotic recombinase 1)
- FIGNL1 (fidgetin like 1)
- MACROH2A2 (macroH2A.2 histone)
- BRD8 (bromodomain containing 8)
- INO80E (INO80 complex subunit E)
- PBRM1 (polybromo 1)
- KIFAP3 (kinesin associated protein 3)
- JUN (Jun proto-oncogene, AP-1 transcription factor subunit)
- CDC45 (cell division cycle 45)
- TUBG1 (tubulin gamma 1)
- BAZ1A (bromodomain adjacent to zinc finger domain 1A)
- NCAPD2 (non-SMC condensin I complex subunit D2)
- SUV39H1 (SUV39H1 histone lysine methyltransferase)
- NFRKB (nuclear factor related to kappaB binding protein)
- CHEK1 (checkpoint kinase 1)
- LRIF1 (ligand dependent nuclear receptor interacting factor 1)
- RGS12 (regulator of G protein signaling 12)
- HMGA2 (high mobility group AT-hook 2)
- SHOC1 (shortage in chiasmata 1)
- MCM6 (minichromosome maintenance complex component 6)
- CHMP1A (charged multivesicular body protein 1A)
- SMARCE1 (SWI/SNF related BAF chromatin remodeling complex subunit E1)
- HDAC8 (histone deacetylase 8)
- SUDS3 (SIN3A corepressor complex component SDS3)
- MCM2 (minichromosome maintenance complex component 2)
- SF3B3 (splicing factor 3b subunit 3)
- NCAPG2 (non-SMC condensin II complex subunit G2)
- BRMS1L (BRMS1 like transcriptional repressor)
- INO80 (INO80 complex ATPase subunit)
- TOP1 (DNA topoisomerase I)
- ING3 (inhibitor of growth family member 3)
- ACTR8 (actin related protein 8)
- SMCHD1 (structural maintenance of chromosomes flexible hinge domain containing 1)
- TTN (titin)
- PHF12 (PHD finger protein 12)
- RUVBL2 (RuvB like AAA ATPase 2)
- PINX1 (PIN2 (TERF1) interacting telomerase inhibitor 1)
- SMC1A (structural maintenance of chromosomes 1A)
- HNRNPU (heterogeneous nuclear ribonucleoprotein U)
- RAD51 (RAD51 recombinase)
- NCAPD3 (non-SMC condensin II complex subunit D3)
- BRD4 (bromodomain containing 4)
- CHD1 (chromodomain helicase DNA binding protein 1)
- SPO11 (SPO11 initiator of meiotic double strand breaks)
- DMAP1 (DNA methyltransferase 1 associated protein 1)
- MCRS1 (microspherule protein 1)
- SMC2 (structural maintenance of chromosomes 2)
- H2AZ1 (H2A.Z variant histone 1)
- GINS3 (GINS complex subunit 3)
- NCAPH (non-SMC condensin I complex subunit H)
- RCC1 (regulator of chromosome condensation 1)
- CFDP1 (chromatin remodeling protein CFDP1)
- NCAPG (non-SMC condensin I complex subunit G)
- ANP32E (acidic nuclear phosphoprotein 32 family member E)
- NCAPH2 (non-SMC condensin II complex subunit H2)
- SPIDR (scaffold protein involved in DNA repair)
- INO80C (INO80 complex subunit C)
- LRPPRC (leucine rich pentatricopeptide repeat containing)
- ACTR5 (actin related protein 5)
- TOP2A (DNA topoisomerase II alpha)
- MCM4 (minichromosome maintenance complex component 4)
- KAT5 (lysine acetyltransferase 5)
- YY1 (YY1 transcription factor)
- ACTL6A (actin like 6A)
- IK (IK cytokine)
- MCM3 (minichromosome maintenance complex component 3)
- P3H4 (prolyl 3-hydroxylase family member 4 (inactive))
- ZNHIT1 (zinc finger HIT-type containing 1)
- SMC4 (structural maintenance of chromosomes 4)
- TRRAP (transformation/transcription domain associated protein)
- MCM5 (minichromosome maintenance complex component 5)
- NOL6 (nucleolar protein 6)
